# IFH1 (Ifh1p)

Organism: Saccharomyces cerevisiae
Source: ChIP-Atlas target genes
Method: ChIP-seq peaks within 1 kb of the transcription start site, averaged over public experiments; at most 1,000 genes are listed

Genes ranked by mean peak score (46):
- YLR162W (uncharacterized protein)
- YLR161W (uncharacterized protein)
- YLR159W (uncharacterized protein)
- YLR156W (uncharacterized protein)
- RRT15 (Rrt15p)
- BTN2 (Btn2p)
- PAU3 (seripauperin PAU3)
- ADH7 (NADP-dependent alcohol dehydrogenase)
- SSA2 (Hsp70 family chaperone SSA2)
- ERD2 (Erd2p)
- YLR159C-A (uncharacterized protein)
- YLR157C-C (uncharacterized protein)
- YLR156C-A (uncharacterized protein)
- YLR154C-H (uncharacterized protein)
- SSA1 (Hsp70 family ATPase SSA1)
- ZWF1 (glucose-6-phosphate dehydrogenase)
- YLR154C-G (uncharacterized protein)
- PAU17 (seripauperin PAU17)
- TDH3 (glyceraldehyde-3-phosphate dehydrogenase (phosphorylating) TDH3)
- SSA4 (Hsp70 family chaperone SSA4)
- HOR7 (Hor7p)
- RTT105 (Rtt105p)
- HSP82 (Hsp90 family chaperone HSP82)
- TDH2 (glyceraldehyde-3-phosphate dehydrogenase (phosphorylating) TDH2)
- YLR035C-A (gag-pol fusion protein)
- TAR1 (Tar1p)
- NAR1 (iron-sulfur cluster assembly protein NAR1)
- YER138W-A (uncharacterized protein)
- CIN2 (GTPase-activating protein CIN2)
- GLC7 (type 1 serine/threonine-protein phosphatase catalytic subunit GLC7)
- HSP104 (chaperone ATPase HSP104)
- YFL068W (uncharacterized protein)
- YER190C-B (uncharacterized protein)
- ECM11 (Ecm11p)
- MBF1 (multiprotein-bridging factor 1)
- RHB1 (putative GTPase RHB1)
- SUP35 (translation termination factor GTPase eRF3)
- HSP42 (heat shock protein HSP42)
- ZPR1 (zinc finger-containing protein ZPR1)
- SLI1 (N-acetyltransferase)
- TAD2 (tRNA(adenine34) deaminase)
- KAR2 (Hsp70 family ATPase KAR2)
- YFL067W (uncharacterized protein)
- YFL066C (Y' element ATP-dependent helicase)
- YHR219W (uncharacterized protein)
- STI1 (Hsp90 cochaperone STI1)
